GO term: sphingosine biosynthetic process
Species: Canis lupus familiaris
Database: Gene Ontology annotations
Description: The chemical reactions and pathways resulting in the formation of sphingosine (sphing-4-enine), trans-D-erytho-2-amino-octadec-4-ene-1,3-diol, a long chain amino diol sphingoid base that occurs in most sphingolipids in animal tissues.
Identifier: GO:0046512
Synonyms: sphingosine anabolism; sphingosine biosynthesis; sphingosine formation; sphingosine synthesis
Parent terms: is a sphingosine metabolic process; is a diol biosynthetic process; is a sphingoid biosynthetic process
Aspect: biological process
Evidence codes: IBA biological aspect of ancestor; IEA electronic annotation

Genes annotated directly: involved in, IBA; IEA (8):
SPHK2, SPHK1, SPTLC1, ACER1, ASAH2, AGK, SPTLC3, SPTLC2

Genes annotated directly: involved in, IEA (4):
- ASAH1 (N-acylsphingosine amidohydrolase 1)
- ACER3 (alkaline ceramidase 3)
- GBA1 (glucosylceramidase beta 1)
- ACER2 (alkaline ceramidase 2)
